Organism: Mus musculus
Source: Mouse Genome Informatics, Mammalian Phenotype annotations of single-gene genotypes

Genes whose perturbation gives this phenotype (1):
- Ascl1 (achaete-scute family bHLH transcription factor 1): Ascl1<tm1And>/Ascl1<+> PMID:10952889

Phenotype: decreased number of pulmonary neuroendocrine bodies
reduction in the number of the corpuscular, organoid structures composed of PNECs, found as distinctive innervated clusters only within intrapulmonary airways, where they appear concentrated at airway branch points; NEBs reach from the basement membrane to the airway lumen and are thought to function as oxygen sensors
Identifier: MP:0010920
Synonyms: decreased NEBs; decreased pulmonary neuroepithelial body number; reduced NEBs; reduced number of pulmonary neuroendocrine bodies; reduced pulmonary neuroepithelial body number
Parent terms: is a abnormal pulmonary neuroendocrine body morphology
